Human immunodeficiency virus 1 infection
Mus musculus, miEAA, KEGG mature

microRNAs (333):
mmu-let-7b-5p, mmu-let-7e-5p, mmu-miR-101a-3p, mmu-miR-103-3p, mmu-miR-105, mmu-miR-106a-5p, mmu-miR-106b-5p, mmu-miR-10a-5p, mmu-miR-10b-5p, mmu-miR-1187, mmu-miR-1192, mmu-miR-1194, mmu-miR-1195, mmu-miR-1197-3p, mmu-miR-1198-5p, mmu-miR-1199-5p, mmu-miR-122-5p, mmu-miR-1224-5p, mmu-miR-124-3p, mmu-miR-1258-5p, mmu-miR-125a-3p, mmu-miR-125a-5p, mmu-miR-125b-5p, mmu-miR-126a-3p, mmu-miR-126a-5p,
mmu-miR-129-1-3p, mmu-miR-129-2-3p, mmu-miR-129-5p, mmu-miR-1306-5p, mmu-miR-133a-3p, mmu-miR-134-5p, mmu-miR-136-5p, mmu-miR-138-5p, mmu-miR-139-5p, mmu-miR-140-5p, mmu-miR-141-3p, mmu-miR-142a-3p, mmu-miR-143-3p, mmu-miR-144-3p, mmu-miR-145a-5p, mmu-miR-146a-3p, mmu-miR-146a-5p, mmu-miR-146b-5p, mmu-miR-148a-3p, mmu-miR-148b-3p, mmu-miR-149-5p, mmu-miR-150-5p, mmu-miR-151-5p, mmu-miR-152-3p, mmu-miR-155-5p,
mmu-miR-15a-5p, mmu-miR-16-5p, mmu-miR-17-5p, mmu-miR-181a-5p, mmu-miR-181b-5p, mmu-miR-181c-5p, mmu-miR-181d-5p, mmu-miR-182-5p, mmu-miR-1843a-5p, mmu-miR-185-5p, mmu-miR-188-3p, mmu-miR-188-5p, mmu-miR-1894-5p, mmu-miR-1896, mmu-miR-1898, mmu-miR-1904, mmu-miR-190a-5p, mmu-miR-1912-3p, mmu-miR-1930-5p, mmu-miR-1933-5p, mmu-miR-1941-5p, mmu-miR-1943-5p, mmu-miR-1953, mmu-miR-1955-3p, mmu-miR-1958,
mmu-miR-195a-5p, mmu-miR-1960, mmu-miR-1968-5p, mmu-miR-1969, mmu-miR-199a-3p, mmu-miR-199a-5p, mmu-miR-199b-3p, mmu-miR-19a-3p, mmu-miR-19b-3p, mmu-miR-1a-3p, mmu-miR-1b-5p, mmu-miR-200b-3p, mmu-miR-200c-3p, mmu-miR-203-3p, mmu-miR-204-5p, mmu-miR-208a-5p, mmu-miR-20a-5p, mmu-miR-20b-5p, mmu-miR-210-3p, mmu-miR-2139, mmu-miR-214-3p, mmu-miR-216a-5p, mmu-miR-216b-5p, mmu-miR-219a-5p, mmu-miR-21a-5p,
mmu-miR-22-3p, mmu-miR-223-3p, mmu-miR-23a-3p, mmu-miR-23b-3p, mmu-miR-24-3p, mmu-miR-26a-5p, mmu-miR-27a-3p, mmu-miR-290a-5p, mmu-miR-291a-3p, mmu-miR-291a-5p, mmu-miR-291b-3p, mmu-miR-291b-5p, mmu-miR-292a-5p, mmu-miR-294-3p, mmu-miR-295-3p, mmu-miR-296-3p, mmu-miR-297a-5p, mmu-miR-297b-3p, mmu-miR-297b-5p, mmu-miR-297c-5p, mmu-miR-298-5p, mmu-miR-29b-1-5p, mmu-miR-29b-3p, mmu-miR-29c-3p, mmu-miR-301b-3p,
mmu-miR-302a-3p, mmu-miR-302b-3p, mmu-miR-302d-3p, mmu-miR-3057-3p, mmu-miR-3058-5p, mmu-miR-3059-5p, mmu-miR-3062-5p, mmu-miR-3064-5p, mmu-miR-3067-5p, mmu-miR-3068-5p, mmu-miR-3069-3p, mmu-miR-3074-1-3p, mmu-miR-3075-5p, mmu-miR-3076-5p, mmu-miR-3077-3p, mmu-miR-3079-5p, mmu-miR-3081-3p, mmu-miR-3082-5p, mmu-miR-3085-3p, mmu-miR-3086-3p, mmu-miR-3087-3p, mmu-miR-3089-5p, mmu-miR-3090-3p, mmu-miR-3093-3p, mmu-miR-3095-3p,
mmu-miR-3095-5p, mmu-miR-3097-3p, mmu-miR-3097-5p, mmu-miR-3098-3p, mmu-miR-30a-5p, mmu-miR-30b-5p, mmu-miR-30c-5p, mmu-miR-30d-5p, mmu-miR-30e-5p, mmu-miR-31-5p, mmu-miR-3100-3p, mmu-miR-3100-5p, mmu-miR-3102-3p, mmu-miR-3105-3p, mmu-miR-3106-5p, mmu-miR-3108-5p, mmu-miR-3109-3p, mmu-miR-3110-5p, mmu-miR-324-3p, mmu-miR-326-3p, mmu-miR-328-3p, mmu-miR-329-3p, mmu-miR-330-5p, mmu-miR-331-3p, mmu-miR-335-5p,
mmu-miR-338-5p, mmu-miR-339-5p, mmu-miR-340-5p, mmu-miR-342-3p, mmu-miR-342-5p, mmu-miR-343, mmu-miR-344d-3p, mmu-miR-344e-3p, mmu-miR-344f-3p, mmu-miR-3470a, mmu-miR-3470b, mmu-miR-3471, mmu-miR-3473a, mmu-miR-3473c, mmu-miR-3473d, mmu-miR-3474, mmu-miR-3475-3p, mmu-miR-34a-5p, mmu-miR-34b-5p, mmu-miR-351-5p, mmu-miR-3572-3p, mmu-miR-362-3p, mmu-miR-362-5p, mmu-miR-363-5p, mmu-miR-367-3p,
mmu-miR-370-3p, mmu-miR-377-3p, mmu-miR-378a-3p, mmu-miR-381-3p, mmu-miR-384-3p, mmu-miR-384-5p, mmu-miR-409-3p, mmu-miR-410-3p, mmu-miR-425-5p, mmu-miR-429-3p, mmu-miR-431-5p, mmu-miR-434-3p, mmu-miR-449a-5p, mmu-miR-450b-3p, mmu-miR-450b-5p, mmu-miR-451a, mmu-miR-455-5p, mmu-miR-466a-3p, mmu-miR-466a-5p, mmu-miR-466b-3p, mmu-miR-466b-5p, mmu-miR-466c-3p, mmu-miR-466c-5p, mmu-miR-466d-3p, mmu-miR-466d-5p,
mmu-miR-466e-3p, mmu-miR-466e-5p, mmu-miR-466f, mmu-miR-466f-3p, mmu-miR-466f-5p, mmu-miR-466g, mmu-miR-466h-3p, mmu-miR-466h-5p, mmu-miR-466i-3p, mmu-miR-466i-5p, mmu-miR-466j, mmu-miR-466k, mmu-miR-466l-3p, mmu-miR-466l-5p, mmu-miR-466m-3p, mmu-miR-466m-5p, mmu-miR-466n-3p, mmu-miR-466n-5p, mmu-miR-466o-3p, mmu-miR-466o-5p, mmu-miR-466p-3p, mmu-miR-466p-5p, mmu-miR-466q, mmu-miR-467a-5p, mmu-miR-467f,
mmu-miR-467g, mmu-miR-486a-5p, mmu-miR-486b-5p, mmu-miR-489-3p, mmu-miR-493-3p, mmu-miR-495-3p, mmu-miR-497a-5p, mmu-miR-499-5p, mmu-miR-503-5p, mmu-miR-504-5p, mmu-miR-509-5p, mmu-miR-5098, mmu-miR-5101, mmu-miR-511-3p, mmu-miR-511-5p, mmu-miR-5113, mmu-miR-5114, mmu-miR-5119, mmu-miR-5124a, mmu-miR-5125, mmu-miR-5127, mmu-miR-5133, mmu-miR-5135, mmu-miR-532-3p, mmu-miR-539-3p,
mmu-miR-541-5p, mmu-miR-542-3p, mmu-miR-544-3p, mmu-miR-544-5p, mmu-miR-546, mmu-miR-5626-3p, mmu-miR-568, mmu-miR-590-3p, mmu-miR-654-3p, mmu-miR-664-3p, mmu-miR-665-3p, mmu-miR-666-3p, mmu-miR-669a-3-3p, mmu-miR-669a-3p, mmu-miR-669b-5p, mmu-miR-669c-3p, mmu-miR-669e-5p, mmu-miR-669f-3p, mmu-miR-669m-3p, mmu-miR-669m-5p, mmu-miR-669o-3p, mmu-miR-672-3p, mmu-miR-673-3p, mmu-miR-674-5p, mmu-miR-686,
mmu-miR-692, mmu-miR-693-5p, mmu-miR-694, mmu-miR-696, mmu-miR-6998-3p, mmu-miR-7018-5p, mmu-miR-7025-5p, mmu-miR-704, mmu-miR-706, mmu-miR-709, mmu-miR-712-5p, mmu-miR-717, mmu-miR-7220-5p, mmu-miR-741-3p, mmu-miR-758-3p, mmu-miR-759, mmu-miR-7a-1-3p, mmu-miR-7a-2-3p, mmu-miR-7a-5p, mmu-miR-7b-5p, mmu-miR-804, mmu-miR-873a-5p, mmu-miR-874-3p, mmu-miR-875-3p, mmu-miR-876-5p,
mmu-miR-878-5p, mmu-miR-882, mmu-miR-883a-3p, mmu-miR-883a-5p, mmu-miR-883b-3p, mmu-miR-9-5p, mmu-miR-92a-2-5p, mmu-miR-99b-5p
